# globoside alpha-N-acetylgalactosaminyltransferase activity

Organism: Homo sapiens
Source: Gene Ontology annotations
Aspect: molecular function
Evidence codes: IBA biological aspect of ancestor; IEA electronic annotation

Catalysis of the reaction: N-acetyl-D-galactosaminyl-(1,3)-D-galactosyl-(1,4)-D-galactosyl-(1,4)-D-glucosylceramide + UDP-N-acetylgalactosamine = N-acetyl-D-galactosaminyl-N-acetyl-D-galactosaminyl-(1,3)-D-galactosyl-(1,4)-D-galactosyl-(1,4)-D-glucosylceramide + UDP.

Genes annotated directly (1):
- GBGT1 (globoside alpha-1,3-N-acetylgalactosaminyltransferase 1 (FORS blood group)): enables, IBA; IEA

Identifier: GO:0047277
Parent terms: is a acetylgalactosaminyltransferase activity
